Gene list: pros1
Organism: Homo sapiens
Source: Harmonizome dataset GeneRIF Biological Term Annotations
Set type: biological term
Association: gene-biological term associations from literature-supported statements describing functions of genes
Measurement: association by literature curation
protein S (alpha). This gene encodes a vitamin K-dependent plasma protein that functions as a cofactor for the anticoagulant protease, activated protein C (APC) to inhibit blood coagulation. It is found in plasma in both a free, functionally active form and also in an inactive form complexed with C4b-binding protein. Mutations in this gene result in autosomal dominant hereditary thrombophilia. An inactive pseudogene of this locus is located at an adjacent region on chromosome 3. [provided by RefSeq, Feb 2009] (NCBI Entrez Gene Database, 5627)

Genes (7):
- ESR1 (estrogen receptor 1)
- HDAC3 (histone deacetylase 3)
- NRIP1 (nuclear receptor interacting protein 1)
- PGR (progesterone receptor)
- PROC (protein C, inactivator of coagulation factors Va and VIIIa)
- PROS1 (protein S)
- TFPI (tissue factor pathway inhibitor)
